GO term: plasma membrane expansion
Species: Aspergillus nidulans FGSC A4
Database: Gene Ontology annotations
Description: A cellular process which results in an increase in the size (surface area) of the plasma membrane during cell growth or osmotic stress. This can occur by lipid transfer, membrane trafficking, or eisosome disassembly.
Identifier: GO:7770017
Parent terms: is a plasma membrane organization
Aspect: biological process
Evidence codes: IEA electronic annotation

Genes annotated directly (1):
- ANIA_07571 (Mechanosensitive ion channel family): involved in, IEA
